# hepatitis

Organism: Homo sapiens
Source: Harmonizome dataset HPO Gene-Disease Associations
Set type: phenotype
Association: gene-phenotype associations by mapping disease genes to disease phenotypes
Measurement: association by data aggregation

Genes (31):
IL21R SH2D1A CTNNB1 ATP7B BTK CIITA AMACR CYP7B1 RFXAP PDGFRL CD40LG RFXANK SKIC2 CASP8 PIEZO1 SLC25A15 MET C1S ALMS1 VIPAS39 HSD3B7 PIK3CA AXIN1 IGF2R AIRE
VPS33B RFX5 XIAP APC TP53 PGM1

Link: http://compbio.charite.de/hpoweb/showterm?id=HP:0012115
